Organism: Rattus norvegicus
Source: Rat Genome Database disease ontology annotations
Evidence codes: ISO sequence orthology

Genes annotated directly (7):
- F2 (coagulation factor II, thrombin): severity, ISO PMID:28465646
- Igf1r (insulin-like growth factor 1 receptor): susceptibility, ISO PMID:24758241
- Mthfr (methylenetetrahydrofolate reductase): susceptibility, ISO PMID:25987440; ISO PMID:27221722
- Proc (protein C, inactivator of coagulation factors Va and VIIIa): ISO from ClinVar PMID:25741868
- Serpine1 (serpin family E member 1): susceptibility, ISO PMID:25987440
- Thbd (thrombomodulin): ISO from ClinVar PMID:25741868
- Ttn (titin): ISO from ClinVar PMID:23975875

Disease: portal vein thrombosis
A hepatic vascular disease that is characterized by a blood clot that forms within the hepatic portal vein.
Identifier: DOID:11695
Parent terms: is a hepatic vascular disease; is a Venous Thrombosis
